MECR (Homo sapiens): relations recorded in curated interaction databases

MECR interacts with ATP6AP2 (BioGRID) [PMID 26344197]; AURKA (IntAct/BioGRID) [PMID 26496610]; DBT (BioGRID) [PMID 33961781]; DMRT1 (BioGRID) [PMID 33961781]; DNPEP (BioGRID) [PMID 35831314]; HNF4A (HPRD) [PMID 9795230]; KRT10 (BioGRID) [PMID 9795230]; LAMP1 (BioGRID) [PMID 35271311]; MOB1B (BioGRID) [PMID 35831314]; MOV10 (BioGRID) [PMID 22658674]; MTRF1L (BioGRID) [PMID 26344197]; NCKAP1 (BioGRID) [PMID 35271311]; NPM1 (BioGRID) [PMID 9795230]; NR2E1 (BioGRID) [PMID 33961781]; PML (BioGRID) [PMID 9795230]; PPA2 (IntAct/BioGRID) [PMID 26186194, 28514442]; PPARA (BioGRID/HPRD) [PMID 9795230]; RAB7A (BioGRID) [PMID 26344197]; RARA (BioGRID/HPRD) [PMID 9795230]; RNF133 (BioGRID) [PMID 33961781]; RXRA (HPRD) [PMID 9795230]; SFN (BioGRID) [PMID 9795230]; SNX30 (BioGRID) [PMID 33961781]; SNX4 (BioGRID) [PMID 33961781]; TAS2R41 (IntAct/BioGRID) [PMID 28514442].
MECR interacts with THRB (HPRD) [PMID 9795230]; TRIM67 (BioGRID) [PMID 36215168]; WASF2 (BioGRID) [PMID 35271311].